3-deoxyglucosone dehydrogenase (NAD+) activity
Macaca mulatta, Gene Ontology annotations

Catalysis of the reaction: 3-deoxyglucosone + H2O + NAD+ = 2-dehydro-3-deoxy-D-gluconate + 2 H+ + NADH.

Identifier: GO:0106373
Parent terms: is a aldehyde dehydrogenase (NAD+) activity
Aspect: molecular function
Evidence codes: IEA electronic annotation

Genes annotated directly (1):
- ALDH1A1 (aldehyde dehydrogenase 1 family member A1): enables, IEA
